Organism: Saccharomyces cerevisiae
Source: TFLink, small- and large-scale evidence

Targets (378):
AAD15, ABZ2, ACC1, ADR1, AGA1, AGA2, AGE2, AIM14, AIM3, AIM34, AIR2, ALG8, ALT1, AMS1, APE4, APP1, ARI1, ARL3, ARN1, ASE1, ASF1, ASM4, ATG11, ATG26, AYR1,
BAG7, BAR1, BAT2, BCD1, BDS1, BEM4, BIO3, BMH2, BMS1, BMT5, BNA2, BNA4, BNA5, BNI1, BOL2, BPL1, BZZ1, CBC2, CBP6, CDC12, CDC15, CDC60, CHO2, CIA1, CIN8,
CLG1, CLN3, CNA1, COG1, COG5, COG6, COQ11, COS10, COS3, COS8, COX5B, CRD1, CRP1, CTA1, CTM1, CTS2, CTT1, CUP1-1, CUP1-2, CYK3, CYT1, DAL2, DAL4, DAP1, DBP10,
DBP2, DDR48, DFM1, DHH1, DMA2, DSF2, DSK2, DSN1, EAR1, ECM1, ECM14, ECM22, EFM1, EFM3, EFT1, ELG1, ELM1, ELP4, EMC6, ENA2, ENA5, ENO1, ENT2, ERG10, ERG2,
ERR2, ERV41, ESF2, ESL2, ETP1, EXG2, FBP26, FCY22, FEX1, FIT2, FKH1, FKH2, FMP16, FRE7, FYV5, GAD1, GAS3, GDH2, GDH3, GDS1, GGA2, GLE2, GLN1, GNT1, GPD2,
GPI13, GRE2, GYP1, HBT1, HCR1, HEK2, HER1, HHO1, HLR1, HMI1, HMX1, HOP2, HOS2, HOS4, HOT1, HSP12, HSP26, HSP32, HTZ1, HXK1, HXT15, HXT17, ICE2, ICL2, ICT1,
IES4, IMA1, IME2, IML3, INH1, INM2, IRC10, ISU2, KAR9, KDX1, KIC1, KIN28, KIP1, KTR6, LAM6, LCB5, LCL1, LRE1, MAK32, MAL13, MAM3, MBB1, MCD1, MCH4, MCM16,
MCM2, MDM36, MGR1, MIG2, MLP1, MNN10, MNT4, MON1, MPH2, MRPL10, MRPL35, MRPL50, MRPS16, MRPS35, MRX4, MSA1, MSB3, MSC6, MSN2, MSS2, MSW1, MTH1, NCP1, NCS6, NDC80,
NDD1, NIS1, NIT1, NOP19, NRK1, NRM1, NRT1, NSI1, NUR1, OAZ1, OCA1, OPY1, OSW1, OYE3, PAH1, PAN6, PAU1, PAU12, PAU13, PAU15, PAU19, PAU20, PAU22, PAU23, PAU4,
PAU6, PBN1, PCM1, PDX3, PEP5, PEX28, PEX3, PFK27, PHO5, PHO90, PIG2, PIN4, PLM2, POP2, PPG1, PRD1, PRK1, PRM4, PRO3, PRP38, PRY2, PSD2, PSE1, PTI1, PUS1,
PUT1, RAD14, RAD9, RBK1, RCF2, RCK1, RHB1, RHO3, RIB1, RIM21, RIX7, RKR1, RNH1, ROD1, ROX3, RPA135, RPC19, RPI1, RPL24B, RPL30, RPL32, RPL9A, RPN7, RPP1, RPP1B,
RPS10B, RPS1B, RPS2, RPS23A, RPS5, RPS6A, RRD2, RRP17, RRP8, RTC4, RTK1, RTS2, SAN1, SDH1, SDL1, SEC63, SER33, SFA1, SFH1, SIM1, SIR4, SIW14, SKG6, SKI7, SKP2,
SLG1, SLU7, SLY41, SMB1, SNF6, SNF7, SOD1, SOD2, SOL2, SOR1, SPC110, SPC34, SPC98, SPL2, SPO1, SPS1, SRB4, SRB6, SSL1, SSU1, SSY1, STE7, STF1, STL1, STN1,
SUR2, SUV3, SVL3, SWC5, SWH1, SWI1, TAF4, TAF6, TDA9, TDH2, TEP1, TFB2, THI11, THI13, THI73, THP3, TIM21, TKL1, TLD1, TMA17, TOM22, TPM1, TRA1, TRI1, TRR2,
TRS23, TRS31, TRS65, TSC10, TUB1, TY1B-A, TY1B-LR1, UBP12, UGX2, ULS1, UME6, UTP25, VMA1, VMA13, VMA21, VMA6, VMA8, VPS5, WHI2, WHI5, XDJ1, YAF9, YAT1, YIP5, YPT32,
YPT53, YRF1-6, YRF1-7

Transcription factor: HCM1 (Hcm1p)
